Organism: Homo sapiens
Source: ENCORI (starBase), predicted sites supported by Argonaute CLIP-seq

Targets (1656):
AAGAB AASDHPPT ABCF3 ABHD12 ABHD4 ABI2 ABL1 ABLIM1 ABLIM3 AC000093.1 AC007192.1 AC008763.3 AC009690.1 AC011530.1 AC022384.1 AC027796.3 AC093512.2 AC124312.1 AC131160.1 AC132217.2 ACBD3 ACSL4 ACTN2 ACTN4 ACTR8
ACVR2B ACVRL1 ADAM10 ADAM11 ADAM12 ADAM19 ADAMTS1 ADAMTS4 ADAMTS9 ADAR ADAT1 ADCY1 ADCY6 ADD2 ADGRE5 ADGRL1 ADIPOR2 ADNP AEN AFF4 AGO1 AGT AGTRAP AHNAK AIF1L
AK2 AK4 AKAP1 AKAP11 AKAP13 AKAP6 AKIRIN2 AKTIP AL121758.1 AL136295.5 AL157935.2 AL162417.1 AL591806.2 ALAD ALDH1A2 ALDH3B2 ALDOA ALG3 ALPK3 ALX4 AMER1 AMOTL1 AMOTL2 AMPD2 AMZ2
ANAPC11 ANGEL1 ANK2 ANK3 ANKRD1 ANKRD10 ANKRD11 ANKRD12 ANKRD13A ANKRD13B ANKRD17 ANKRD52 ANKS1A ANP32A ANP32B ANXA5 AP001931.2 AP002748.5 AP002990.1 AP1S2 AP3S2 APH1A API5 APLP2 APOB
AREL1 ARF3 ARF6 ARFGEF3 ARGLU1 ARHGAP1 ARHGAP25 ARHGAP29 ARHGAP30 ARHGAP35 ARHGDIB ARHGEF3 ARID1B ARID2 ARID3A ARID3B ARID4B ARK2N ARL5B ARL8B ARMC6 ARMC7 ARNT2 ARPC5 ARPP19
ARRDC3 ARSB ARSJ ASAP1 ASB1 ASB6 ASH1L ASH2L ASPNAT ASXL2 ATF7 ATG13 ATG2A ATG5 ATL2 ATM ATMIN ATN1 ATP11C ATP13A3 ATP1A2 ATP1B1 ATP1B3 ATP2B4 ATP5F1D
ATP5IF1 ATP6V0A1 ATP6V0A2 ATP6V0B ATP6V1E1 ATP7B ATP9A ATR ATXN2L ATXN7 ATXN7L3 ATXN7L3B AXIN2 AXL AZI2 B3GAT3 B4GALT1 B4GALT2 BABAM2 BAG3 BAK1 BASP1 BAX BAZ2A BBS1
BCAS3 BCL2 BCL2L13 BCL7B BCL9L BICD1 BIRC5 BLMH BLTP3A BLZF1 BMF BMPR2 BPNT2 BRD4 BRPF1 BRPF3 BSN BTBD2 BTBD3 BTG2 BTRC C11orf68 C12orf57 C1orf159 C2CD2
C2CD5 C5orf24 CACFD1 CACNA1E CALCRL CALD1 CAMK1D CAMKK1 CAMSAP2 CAMTA1 CAMTA2 CAP1 CAPNS1 CAPRIN2 CARM1 CASKIN2 CASP2 CASP7 CAV2 CAVIN1 CBFA2T3 CBLN4 CBX2 CBX3 CBX5
CBX6 CC2D1B CCDC117 CCDC43 CCDC50 CCL22 CCN1 CCN5 CCNA2 CCND1 CCND2 CCNE2 CCNG1 CCNL2 CD151 CD200 CD276 CD47 CD59 CD68 CDC14B CDC23 CDC25A CDC37 CDC42SE1
CDC42SE2 CDIP1 CDK18 CDK19 CDK6 CDKN1B CDKN1C CDKN2A CDON CDS2 CELF2 CELF6 CELSR2 CELSR3 CENPB CENPX CEP55 CERK CERS2 CERS6 CGGBP1 CHD1 CHD5 CHERP CHST12
CHST3 CHST9 CHTF8 CHTOP CIC CIRBP CITED2 CKAP2 CKAP4 CKAP5 CLCN3 CLCN5 CLDN1 CLDN12 CLIP3 CLOCK CMIP CMTM4 CMTR1 CNOT4 CNOT6 CNP CNST CNTN2 CNTNAP1
COG1 COG3 COL18A1 COL2A1 COL4A2 COLGALT1 COMMD9 COPS7B COPZ1 CORO1C CORO2B COX7A2 CPA4 CPD CPEB2 CPEB3 CPSF4 CPSF6 CPSF7 CRABP2 CREB1 CREB3L2 CREB5 CREBRF CREG1
CRK CRTC2 CRTC3 CRY2 CSDC2 CSNK1A1 CSRP1 CTCF CTDSP2 CTDSPL CTNND1 CTNND2 CTPS1 CTSA CTSB CUEDC1 CUX1 CXCL12 CYB561A3 CYBRD1 CYRIB DAAM1 DAB2IP DAG1 DBNL
DCAF10 DCAF5 DCAF7 DCBLD2 DCTN5 DCUN1D4 DDB1 DDN DDX10 DDX17 DDX21 DDX6 DENND1A DENND5A DEPP1 DERPC DFFA DGCR2 DGKZ DHCR24 DHCR7 DHRS13 DHTKD1 DHX40 DICER1
DIXDC1 DKK1 DMWD DMXL1 DNAJB1 DNAJC13 DNAJC14 DNAJC4 DNAJC5 DNASE1 DNM1L DNMBP DOCK9 DOLPP1 DORIP1 DPAGT1 DPP3 DR1 DRC4 DSTYK DTX3L DUSP3 DUSP4 DYRK2 E2F3
E2F4 E2F5 ECE1 ECEL1 ECHDC3 EDEM3 EDIL3 EEF1B2 EEF1G EEIG1 EFCAB14 EFHD2 EFNA3 EFNB1 EGLN2 EHD2 EI24 EIF2AK1 EIF2AK4 EIF4A1 EIF4EBP2 EIF4G1 ELAVL2 ELL2 ELMO1
ELMOD1 EMC1 EMP1 EMSY EP300 EPB41 EPG5 EPHA4 ERBB2 ERBIN ERC1 ERGIC1 ERLIN1 ERMP1 ERN1 ERP29 ESPL1 ESRRA ETNK1 ETS1 EVI5L EXOC2 EXOSC6 F11R FAM111B
FAM120A FAM120AOS FAM167A FAM169A FAM171A1 FAM219A FAM222B FAM53C FAM76A FAM89A FANCA FANCD2 FANCI FANCL FASN FBN1 FBXL19 FBXO46 FCHSD2 FDFT1 FGFR1 FGFRL1 FHL1 FIGN FKBP1A
FKBP1B FKBP8 FKBP9 FLOT2 FMNL2 FMNL3 FNBP1L FNDC3B FOSL1 FOXK1 FOXK2 FOXM1 FOXN2 FOXN3 FOXP1 FOXP2 FOXP4 FOXRED2 FPGS FRK FSD1L FSTL1 FSTL3 FSTL4 FTO
FXN FYCO1 FZD1 FZD5 FZR1 G3BP1 G6PD GABARAPL2 GALNT2 GALNT7 GARRE1 GAS1 GATA3 GATAD1 GATAD2A GBF1 GCH1 GCLM GCN1 GDAP1 GFAP GID8 GIGYF1 GINS3 GJC1
GLCE GLRX5 GLS GLTP GLUL GM2A GMFB GMNN GNAI2 GNAL GNAQ GNAS GNG12 GNL3L GNPTAB GOLPH3 GOLPH3L GOLT1B GON4L GORASP2 GOSR1 GOSR2 GPALPP1 GPATCH4 GPR107
GPR12 GPRC5B GPSM2 GPX3 GPX8 GRAMD1A GRAMD2A GRB10 GRB2 GRHL2 GRHPR GRIN1 GRM2 GRSF1 GSE1 GSK3A GSK3B GSN GSPT2 GSTM3 GTF2A1 GTF2F1 GTF3C4 GTPBP4 H2AZ2
H4C16 HACE1 HAS3 HCFC1 HCN3 HDAC1 HDLBP HGH1 HGS HIF1AN HIKESHI HIP1R HIPK1 HIPK2 HIPK3 HK1 HMCES HMG20A HMGCS1 HMGN4 HMMR HNF4A HNRNPA1 HNRNPA3 HNRNPC
HNRNPH2 HNRNPU HNRNPUL1 HNRNPUL2 HOOK3 HOXA13 HOXB8 HOXC8 HPCAL1 HPSE HS2ST1 HSD11B1L HSD17B10 HSPA13 HSPB6 HSPG2 HTRA1 HYCC2 ICAM1 ICMT IDH1 IDH3A IFI35 IFNAR1 IFNLR1
IGF1R IGF2 IGF2BP3 IGFBP1 IGFBP3 IGFBP5 IGSF3 IKZF5 IL1R1 IL1RAP IL6R ILF3 IMPDH1 INHBB INPP4A INSIG1 INTS8 IQGAP1 IRAK3 IRF2BP2 IRF4 IRGQ ITCH ITGA6 ITPKB
ITSN1 ITSN2 JADE2 JAG1 JAM3 JARID2 JCAD JMJD1C JMJD4 JPH1 JPT2 JRK JUP KANK2 KANSL2 KANSL3 KAT14 KBTBD6 KCNJ8 KCNK6 KCNMA1 KCNRG KCTD10 KCTD13 KCTD17
KDM2A KDM5C KDM6B KDM7A KHDC4 KIAA0319L KIAA1217 KIAA1549 KIAA1549L KIF20A KIF22 KLC2 KLF4 KLHDC3 KLHDC8B KLHL12 KLRC4-KLRK1 KLRK1 KMT2A KMT2C KMT2D KPNA4 KPNA6 KRAS KREMEN1
KTN1 LAMB2 LAMC1 LARP4 LARP4B LASP1 LATS2 LCLAT1 LCP1 LDHA LDLR LEF1 LEPROT LETM1 LGMN LGR4 LHX2 LIMA1 LIMD2 LIMK1 LITAF LLGL1 LLPH LMBR1L LMNB2
LNPK LNX2 LONRF1 LONRF2 LONRF3 LPCAT3 LPGAT1 LPIN1 LPP LRP6 LRPAP1 LRRC40 LRRC58 LRRC59 LRSAM1 LTBP2 LTBR LUM LYPD3 LYSMD3 LYST LZTS3 M6PR MACF1 MAGEA2
MAGEA2B MAGI1 MAGT1 MAK16 MAML1 MAN2A2 MAP1A MAP2 MAP2K1 MAP2K3 MAP3K11 MAP3K14 MAP3K2 MAP3K21 MAP3K3 MAP3K7 MAP4K4 MAP6D1 MAP7D3 MAP9 MAPK10 MAPRE2 MARCHF8 MARCKS MARCKSL1
MARVELD1 MARVELD2 MAST3 MBD3 MBD6 MBOAT1 MBP MCAM MCFD2 MCL1 MCM6 MDM4 MED13 MED19 MED8 MEF2D MEGF10 MESP1 MEST MET METTL16 MEX3A MEX3C MFAP4 MFHAS1
MFSD12 MFSD2B MGAT1 MGAT4A MICALL1 MID1 MIDEAS MIEF1 MIEF2 MIER2 MIER3 MIMS1 MKI67 MKLN1 MKNK2 MLEC MLLT3 MLST8 MMS19 MOAP1 MOB1B MOCS2 MOCS3 MOV10 MPEG1
MPHOSPH6 MPI MPP2 MPRIP MPV17L2 MRGBP MRPL10 MRPL33 MRPS7 MSANTD3-TMEFF1 MSI1 MTA2 MTAP MTCL1 MTCL2 MTDH MTF1 MTHFR MTMR12 MTMR9 MTURN MTX3 MYADM MYC MYCBP2
MYCN MYH9 MYL9 MYLK MYO18A MYO1C MYO5A MYRF MZB1 N4BP1 NAA50 NAGPA NAMPT NAP1L2 NAP1L5 NARF NAV1 NAV2 NAV3 NBL1 NBN NBR1 NCDN NCEH1 NCK2
NCOA1 NCOA4 NCOA6 NCOR2 NDC1 NDOR1 NDRG1 NDST1 NECTIN1 NEDD4 NEDD4L NEDD8 NEMP1 NEO1 NETO2 NF1 NFAT5 NFE2L1 NFIX NFKBIA NFYC NHERF1 NIN NINJ1 NIPSNAP1
NISCH NKAPD1 NKX3-1 NOL4L NOLC1 NONO NOP56 NOTCH1 NOTCH2 NPLOC4 NPNT NPTX1 NRBP2 NRN1 NRXN3 NSA2 NSD1 NSD2 NSUN6 NTN4 NUB1 NUDCD3 NUDT8 NUMBL NUP210
NUP43 NUP50 NUP62 OAS3 OAZ2 OGDH OGT ORMDL3 OSTM1 OTULIN OVOL1 P3H2 P4HA2 PACS1 PACSIN1 PAFAH1B2 PAG1 PAICS PAK1 PAK1IP1 PALD1 PALLD PALM2AKAP2 PALS1 PAMR1
PAN3 PANK3 PAPOLA PAQR3 PARD6B PARVA PATZ1 PBRM1 PCDH1 PCDHGA1 PCDHGA10 PCDHGA11 PCDHGA12 PCDHGA2 PCDHGA3 PCDHGA4 PCDHGA5 PCDHGA6 PCDHGA7 PCDHGA8 PCDHGA9 PCDHGB1 PCDHGB2 PCDHGB3 PCDHGB4
PCDHGB5 PCDHGB6 PCDHGB7 PCDHGC3 PCDHGC4 PCDHGC5 PCF11 PCLO PCNX3 PCNX4 PCSK7 PCYOX1 PDCD10 PDCD4 PDE4B PDE7A PDGFB PDGFRA PDSS1 PDXK PEA15 PEAK1 PEG10 PER2 PET117
PFKFB3 PGAM1 PGAP1 PGAP3 PGAP4 PGD PGM2L1 PGRMC2 PHACTR4 PHF19 PHF6 PHKB PHLPP2 PIAS1 PIF1 PIGQ PIK3C2A PIK3R2 PIK3R6 PIKFYVE PINK1 PIP4K2A PIP4P2 PIP5K1A PJA2
PKIA PLAGL2 PLCB1 PLCG1 PLCXD3 PLEKHA1 PLEKHA5 PLEKHH2 PLOD1 PLPP3 PLPP5 PLSCR3 PLXNA2 PLXNA3 PMEPA1 PML PNPLA3 PNPLA8 PNRC2 PODXL POGZ POLE POLL POLR1F POLR2G
POMGNT1 PON2 POU2F1 PPARD PPARG PPARGC1B PPFIA1 PPIG PPIL2 PPM1A PPM1F PPM1L PPP1CC PPP1R12B PPP1R15B PPP1R3E PPP1R9B PPP2R5C PPP2R5D PPP3R1 PPP4R1 PPP4R2 PPP6C PPP6R2 PRDM13
PRDM16 PREB PREPL PRG4 PRKAA2 PRKACB PRKCB PRKCH PRKX PRLR PROSER3 PROX1 PRPF38B PRPS1 PRR12 PRSS21 PRXL2A PSD3 PSMB6 PSME3 PTAR1 PTGES2 PTGFRN PTP4A2 PTPA
PTPN4 PTPRE PTPRG PTTG1 PUM1 PUM2 PURB PVR PXDN PXN PYGB PYGO2 QARS1 R3HDM1 RAB11FIP2 RAB1B RAB21 RAB29 RAB31 RAB36 RAB3B RAB3C RAB5IF RAB6B RAC2
RAD23B RAD9A RAE1 RAF1 RAI14 RALA RALGDS RALY RANBP10 RANGAP1 RAP1GDS1 RAPGEF5 RAPH1 RARA RASGRP3 RASSF5 RB1 RBBP7 RBFOX2 RBM23 RBM33 RBMS2 RC3H1 RCC2 RCOR3
RDH11 RECK REEP3 RELN REPIN1 RETREG1 RETREG2 RFLNB RFX3 RGCC RGMB RGS4 RHEB RHOB RHOBTB3 RHOJ RHOT2 RHPN1 RIT1 RLIG1 RNF125 RNF152 RNF169 RNF213 RNF216
RNF24 RNF31 RNF34 RNF38 RNF41 ROCK2 ROGDI RPIA RPL32 RPL36 RPL37A RPL7L1 RPRD1B RPS23 RPS6KA4 RPUSD1 RRAGD RRAS RRAS2 RRP36 RTF1 RTL6 RTL8A RTL8B RTL8C
RTN4 RTTN RUSF1 RUVBL2 RXRA RXYLT1 SACM1L SACS SAMD4A SAMD4B SAP30BP SAR1A SAT1 SATB1 SATB2 SCAP SCD SCD5 SCMH1 SCML2 SDC1 SDHC SEC13 SEC16A SEC22C
SEC24C SEC61A1 SEH1L SELENON SEMA3A SEMA4B SEMA4C SEMA6A SEMA6D SENP1 SEPTIN11 SEPTIN3 SEPTIN5 SEPTIN9 SERINC1 SERINC2 SERPINB2 SERPINE1 SESN2 SETD4 SETD5 SF1 SF3A2 SF3B3 SFMBT2
SFT2D3 SFXN2 SFXN5 SGPP1 SGTA SH3BP2 SH3BP5L SH3GL1 SH3PXD2A SH3PXD2B SHANK3 SHMT1 SHOC2 SHPK SIAE SIK2 SIRT1 SKI SLC16A1 SLC19A2 SLC25A12 SLC25A13 SLC25A22 SLC25A23 SLC25A36
SLC26A1 SLC29A1 SLC29A4 SLC2A8 SLC30A7 SLC30A9 SLC35D1 SLC35D2 SLC35G2 SLC36A1 SLC37A3 SLC38A1 SLC38A12 SLC39A10 SLC39A3 SLC44A2 SLC48A1 SLC4A2 SLC4A7 SLC5A3 SLC66A2 SLC6A6 SLC6A9 SLC71A2 SLC7A1
SLC7A6 SLC7A6OS SLX9 SMAD4 SMARCC1 SMC1A SMIM29 SMPD1 SMU1 SNAI1 SNAP29 SNAPC1 SNCA SNCG SNIP1 SNRPN SNTB2 SNURF SNX12 SNX13 SOCS4 SOX4 SOX9 SP1 SPATA2
SPEN SPPL3 SPSB4 SPTAN1 SPTBN2 SPTLC2 SPTY2D1 SRC SREBF2 SRGAP2 SRPK2 SRPRA SRPRB SRRM4 SRXN1 SS18L1 SSR1 SSR2 SSR3 ST6GAL1 ST6GALNAC6 ST8SIA3 STAG2 STARD4 STAT3
STC1 STEAP2 STING1 STK25 STK35 STK38L STK39 STMP1 STOM STRAP STRN3 STX17 STX1A STX6 SUCO SULF2 SUN1 SUPT16H SUPT6H SURF4 SURF6 SUV39H1 SV2A SV2B SVIL
SVIP SWAP70 SYNE1 SYNGR1 SYNGR2 SYNPO SYT1 SYT11 SYT4 SYVN1 SZRD1 TAB2 TACC1 TACSTD2 TAF3 TAF8 TAGAP TANC2 TAOK1 TARBP2 TATDN2 TAX1BP3 TBC1D13 TBC1D2 TBC1D22A
TBC1D25 TBC1D2B TBC1D5 TBL1XR1 TCF12 TCF19 TCF4 TENT4A TENT5A TEP1 TESK1 TEX261 TFAP2A TFDP2 TFRC TGFBI TGFBR1 TGFBR2 TGFBR3 TGIF2 TGIF2-RAB5IF TGM2 TGS1 THBD THBS1
THEM6 THRA TIMM10 TIMM10B TIMM13 TIMM17B TIMM8A TIMP3 TM4SF1 TM7SF3 TM9SF2 TM9SF3 TM9SF4 TMBIM1 TMED10 TMED8 TMEFF1 TMEM101 TMEM109 TMEM129 TMEM164 TMEM167A TMEM170A TMEM181 TMEM184B
TMEM25 TMEM250 TMEM256-PLSCR3 TMEM259 TMEM33 TMEM43 TMEM63A TMEM80 TMSB10 TMUB2 TNFAIP1 TNFAIP8 TNFSF4 TNPO1 TNRC18 TNRC6A TNRC6B TNS3 TOB2 TOLLIP TOP2B TOPORS TOR1A TP53BP2 TP53I11
TP53INP1 TP53INP2 TPD52 TPI1 TPP1 TPRN TRAC TRAFD1 TRAK1 TRANK1 TRAPPC5 TRAPPC6B TRIB2 TRIM13 TRIM2 TRIM28 TRIM33 TRIM35 TRIM37 TRIM41 TRIM54 TRIO TRNP1 TSEN15 TSN
TSPAN14 TSPAN9 TSPYL1 TSTD2 TTC19 TTL TTPAL TTYH3 TUFT1 TULP4 TUSC3 TXN2 TXNIP UBA1 UBAC2 UBALD2 UBE2G1 UBE2K UBE2L3 UBE2O UBE2QL1 UBE2R2 UBE2W UBL3 UBL4A
UBN1 UBN2 UBP1 UBR1 UBR4 UBTF UBXN2B UBXN7 UGCG UNC13B UNG UQCC6 USF1 USF3 USP15 USP22 USP3 USP31 USP47 USP54 USP7 VAC14 VAMP2 VAMP3 VAT1
VCF1 VCL VEGFA VKORC1 VKORC1L1 VOPP1 VPS37B VPS39 VPS41 VPS4A VPS72 VTCN1 VTI1B VWA1 WASF1 WASF2 WASHC5 WASL WDFY3 WDR37 WDR41 WIPI2 WNK1 WTAP XBP1
XIRP1 XPC XPO7 XPR1 XYLB YPEL1 YTHDF1 YWHAG YWHAZ YY1 YY1AP1 ZBED3 ZBED6 ZBTB10 ZBTB20 ZBTB34 ZBTB38 ZBTB5 ZC3H11A ZC3H15 ZC3H4 ZC3H7A ZC3H7B ZCCHC24 ZDHHC16
ZDHHC3 ZDHHC8 ZEB1 ZER1 ZFHX3 ZFHX4 ZFP36 ZFPM1 ZFX ZHX2 ZHX3 ZIC5 ZMPSTE24 ZMYM3 ZMYM4 ZMYND11 ZMYND8 ZNF142 ZNF148 ZNF16 ZNF169 ZNF264 ZNF275 ZNF281 ZNF282
ZNF304 ZNF367 ZNF395 ZNF428 ZNF501 ZNF512B ZNF513 ZNF518B ZNF532 ZNF598 ZNF605 ZNF623 ZNF644 ZNF652 ZNF710 ZNF783 ZNF789 ZNF800 ZNF831 ZNFX1 ZNRF1 ZNRF3 ZSCAN2 ZSCAN29 ZSCAN9
ZSWIM1 ZSWIM4 ZSWIM8 ZXDB ZYG11B ZZZ3

microRNA: hsa-miR-34c-5p
